# Skin lesion

Organism: Homo sapiens
Source: Enrichr library DisGeNET
Set type: genes associated with a disease
Resource: https://www.disgenet.org

Genes (38):
- AS3MT (arsenite methyltransferase)
- BCR (BCR activator of RhoGEF and GTPase)
- BLM (BLM RecQ like helicase)
- CKLF (chemokine like factor)
- DMKN (dermokine)
- DSG1 (desmoglein 1)
- DSG3 (desmoglein 3)
- EBP (EBP cholestenol delta-isomerase)
- ERCC2 (ERCC excision repair 2, TFIIH core complex helicase subunit)
- FGF2 (fibroblast growth factor 2)
- FLNB (filamin B)
- GLIS2 (GLIS family zinc finger 2)
- HFE (homeostatic iron regulator)
- HTR7 (5-hydroxytryptamine receptor 7)
- IFNG (interferon gamma)
- IL17D (interleukin 17D)
- IL18 (interleukin 18)
- IL2 (interleukin 2)
- IL22 (interleukin 22)
- IL33 (interleukin 33)
- IL4 (interleukin 4)
- INPP5A (inositol polyphosphate-5-phosphatase A)
- KISS1 (KiSS-1 metastasis suppressor)
- MC1R (melanocortin 1 receptor)
- MCL1 (MCL1 apoptosis regulator, BCL2 family member)
- MMD (monocyte to macrophage differentiation associated)
- NXF1 (nuclear RNA export factor 1)
- PDLIM7 (PDZ and LIM domain 7)
- SEC14L2 (SEC14 like lipid binding 2)
- SERPINH1 (serpin family H member 1)
- STAT6 (signal transducer and activator of transcription 6)
- THBS1 (thrombospondin 1)
- THY1 (Thy-1 cell surface antigen)
- TNFRSF1A (TNF receptor superfamily member 1A)
- TRIM21 (tripartite motif containing 21)
- TRPA1 (transient receptor potential cation channel subfamily A member 1)
- TSLP (thymic stromal lymphopoietin)
- USO1 (USO1 vesicle transport factor)
